GO term: gallbladder development
Species: Sus scrofa
Database: Gene Ontology annotations
Description: The progression of the gallbladder over time, from its initial formation to the mature structure. The gallbladder is a cavitated organ that stores bile.
Identifier: GO:0061010
Parent terms: is a animal organ development; part of hepaticobiliary system development
Aspect: biological process
Evidence codes: IEA electronic annotation

Genes annotated directly (1):
- NIPBL (NIPBL cohesin loading factor): involved in, IEA
